Gene list: mantle zone of SePal
Species: Mus musculus
Database: Enrichr library Allen Brain Atlas
Set type: genes expressed above or below the brain average in a brain structure
Resource: http://www.brain-map.org/

Up-regulated or higher (301):
Tbc1d16, Cinp, Sipa1l1, Pou3f4, C11ORF96, Slc18a3, Nts, Itgb1bp1, Prss36, CYP3A7, Dlx6, Smc5, Pitpnm2, Evpl, Spock3, Penk, Pus10, Tox4, Chad, Nupr1, Zp2, Gnal, Rgs2, Depdc7, Gpr6,
Dpy19l3, Grk1, C1qtnf3, Dock10, Gpr83, Adcy5, Cdc42ep3, Phka1, Gpbp1l1, H2az2, Drd3, Snx25, Ca12, Magohb, Arx, Cbr3, Dmbt1, Ets2, Pacrgl, Rnasel, Cyp26a1, Tacr1, Tsc22d1, Il17b, Fxyd4,
Sh2d5, Dgkb, Pcdhga10, Ntrk1, Neto1, Ercc8, Traip, Ca11, Man1a, Zbtb20, C14ORF80, Sesn3, Nlrc5, Lipt1, Sigirr, Ptpn5, Prkch, Lhx6, Enox2, Dzip1l, Rasgrp2, Eno4, Trat1, Smpd3, Chrna2,
Wnt2, Kcnip2, Nt5dc1, C2ORF44, Gpr149, Tmod1, Akap1, Sgcz, Lpl, Mn1, Mmp7, Zswim6, Slc5a11, Srsf7, Lingo3, Carhsp1, Erlin1, Pde7b, Serpina9, Inf2, Nlrp9b, Klhl7, Stard5, Ppp1r2, Pla2g3,
Unc79, Rgs20, Nhej1, Isl1, Crabp1, Sertad4, Or52i2, Aadac, LGALS9B, Ric8b, Tmem131l, Tbc1d8, Tifa, Rps6ka5, Pwp1, Stk26, Kcna5, Tcf21, Dgat2, Alcam, Kcnq5, Derl3, Ppp1r1b, Col2a1, Rcvrn,
Tcerg1l, Gad2, Acy1, Slc25a24, Lenep, Chmp1b, Ssbp4, Cyria, Aqp7, Filip1, Sft2d2, Cd53, Xpc, Mbip, Gcnt3, Tyro3, Gabrg3, Cdhr3, Crym, Cartpt, Sgcd, Col6a1, Sowaha, Utrn, ATP5J2-PTCD1,
Drd2, Syde2, Rarb, Bbs10, Tac1, Rragd, Hyal2, Itk, Acsm5, Upb1, Ddx5, Lypd1, Gng7, Apex2, Adora2a, Pttg1ip, Efhc2, Gpr88, Gprin3, Kprp, Prkd1, Krt15, Bpifb1, Kcnab1, Smtn,
Serpinb2, Cd79b, Map2k1, Cdx4, Bcl11b, Kcnj2, Klhl10, Rem2, Jph4, Cln3, Rps6ka2, Phlda1, Htr1b, Cpne5, Wfs1, Mchr1, Actn1, Pou2f3, Lrrc63, Hscb, Slc26a3, Npy2r, Trerf1, Ivns1abp, Nup93,
Pdyn, Pcdhga9, Hacl1, Adamts18, Pde10a, ZNF595, Peg10, Gucy1a1, Mcm4, Nrg4, MGC50722, Slc17a8, Tmem161b, Kcna4, Lhx9, Crisp2, Cpsf3, Kazn, Tbxa2r, Piwil2, Nr2c1, Wfdc9, Pold1, Tomm70a, Crip1,
Clec4d, Sytl5, Nudcd2, Kiss1r, Arl6, Sdc2, Tesc, Dpp4, Peli1, Ppp1r9a, Adam12, Shkbp1, Galnt13, Rgs9bp, Stxbp2, Tmtc2, Or6s1, Strn, Oprk1, Flrt3, Or5a1, Wnt16, C20ORF195, C17ORF58, Rgs9,
Grm3, Pcdh8, Drd1, Sntg2, Tmem88, Morn1, Otof, Pik3cg, Tbc1d10c, Usp50, Gad1, Arpc1a, Cdo1, Rasd2, Spata13, Chn2, Efhd1, Robo1, Zcrb1, Osbpl8, Elmod1, Pard3, OR1I1, S100pbp, Hsd3b1,
Meis2, Pnma2, Chrm4, Clip4, Entpd1, Fgf6, Hoxa10, Trim59, Spag11b, Cacna2d3, Lrrc38, Scara5, C2cd2l, Grm7, Cebpe, Gpank1, Ntn1, Ripk3, Gnb4, Vav1, Zng1, Ccdc146, Crybg3, Rtl3, Ebf4,
Dcx

Down-regulated or lower (300):
Bend6, Rhobtb1, Lamp1, Ddx56, Zmat2, Tns1, KIAA1522, Lrfn2, Snap91, Septin7, Fads3, Ankrd13d, Ap3m1, Cryba1, Herc2, Fastkd1, Gas6, Pakap, Sqle, Yeats2, Etnk2, Slc2a2, Mtch2, Ina, Uimc1,
Rbfa, Sec24b, Kpna1, Adora1, Atp8a2, Npnt, Tmem163, Iqub, Kctd3, Sack1e, Pla2g7, C2cd2, Crkl, Kcnn1, Rab11fip5, Cdh22, Tmem216, UTP14C, Csnk1d, Inpp5e, Ldhd, Cars1, Pparg, Angpt1, Gns,
Nkiras1, Klc2, Nox3, Cript, C6ORF106, Stk39, Lig3, Rdx, Chst8, Clasp1, Mrrf, Sh3gl2, Xpo4, Hipk2, Rab11a, Poglut1, Rnd3, Dock9, Optn, Frmpd1, Spin4, Gale, Srp19, Dapk3, Mrps34,
Dars1, Odf2, Atp13a2, Cpeb1, Sri, Nhlrc1, St3gal6, Prkaa1, Lepr, Kif3c, Ttll7, Ubash3b, Edem3, Lingo2, Fbxo27, Zmat3, Soat2, Foxr2, Zic3, Cds2, Camta2, Pi4k2a, Nckipsd, St3gal3, Klhl26,
Ift81, Tll1, C2ORF72, Nrn1, Mmaa, Tbata, Rims1, Kcnq2, Cpeb3, Kcnj3, Dok7, Cnot2, A1bg, Ankrd34c, Adipor2, Acaca, Ascc3, Ankrd35, Met, Plcb4, Gls2, Slc2a6, Lax1, Zcchc2, Pnpt1,
Dipk1b, Cdr2, Ncor2, Aifm3, Anks1, ZNF665, Trim14, Ddx25, Foxi2, Aldh7a1, Nol10, Allc, Zbtb6, Tdp2, Ttc19, Nfic, Wdr89, Dok4, Vps13a, Sgpp2, Polr1c, Tsc22d4, Tbc1d1, Insig1, Ddx59,
Arfip1, Styk1, Ralgapa1, Ubxn11, Cdk14, Zfp128, Gnat1, Kcnh7, Zyx, Hdac1, Atmin, Vti1a, Kif13b, Vamp1, Pdgfa, Rusc2, Flnb, Cda, Fbxo16, Mast1, Mrpl13, Apbb2, Cxcl3, Mpdz, Mthfsd,
Grm8, Tcea2, Ubap1, Phf20, Zfp512, Myo7a, Pepd, Tulp4, Hdac7, Zkscan6, Scfd2, Tle6, Crybb2, Mapkapk2, Hcn1, Clk3, Kif1c, Emb, Rbm8a, Mical2, Ubxn8, Scel, Ypel4, Dhx37, Mastl,
Cstb, Cdk5rap2, Tmem150c, Bdh2, KIAA1407, Cyb5r1, Mapk13, Insr, Amph, Efr3a, Kremen2, Hapln4, Pomp, Slc30a3, Mrpl52, Usp14, Ap1g2, Armc3, Eif3f, Frmd5, Gng3, Polr3k, Tdrd9, Arl6ip4, Gbf1,
Sec23a, Gpatch2, Tbc1d25, Mreg, Zbtb4, Abca5, Sh2b2, Rwdd1, Rora, Adprhl1, Kdm4c, Fam149a, Ctif, Gnas, Golt1a, Taf12, Eml4, Ltbp3, Dhx29, Limk1, Ephb2, Rtp4, Crygc, Spg11, Tsen2,
Htra2, Eml2, Pdia4, Yeats4, Mbd1, Glb1, Ppfibp2, Pars2, Hmbox1, Hsh2d, Inhbb, G6pc3, Lrrcc1, Stard10, Uncx, Pard6a, Nsrp1, Nek3, Spns2, Chrna4, Fktn, Psmb3, Lman2, Maea, C10ORF88,
Gal3st4, Pdcd6ip, Rab10, Drg2, Ei24, Ercc3, Cisd3, Cdh18, Zfp609, Exog, Cdan1, Cwf19l2, Apba1, Lsamp, Polr2a, Dpysl4, Bcap31, Marchf1, Chchd7, Slc17a3, Ak8, Cd83, Eif4b, Fhod3, Uba3
